Organism: Homo sapiens
Source: miEAA, miRTarBase mature

microRNAs (21):
- hsa-miR-4662b
- hsa-miR-7160-5p
- hsa-miR-3978
- hsa-miR-4772-3p
- hsa-miR-498-5p
- hsa-miR-10b-3p
- hsa-miR-375-3p
- hsa-miR-7162-3p
- hsa-miR-4279
- hsa-miR-2114-3p
- hsa-miR-135a-5p
- hsa-miR-6807-5p
- hsa-miR-135b-5p
- hsa-miR-92a-3p
- hsa-miR-6134
- hsa-miR-4647
- hsa-miR-5001-3p
- hsa-miR-6823-3p
- hsa-miR-5571-5p
- hsa-miR-4426
- hsa-miR-7854-3p

microRNA set: IL17RA
